NADP+ biosynthetic process
Candida tropicalis MYA-3404, Gene Ontology annotations

The chemical reactions and pathways resulting in the formation of nicotinamide adenine dinucleotide phosphate (NADP+) from NAD+. NADP+ is a coenzyme that interconverts with its reduced form, NADPH, in many redox and biosynthetic reactions.

Identifier: GO:0006741
Synonyms: NADP (oxidized) biosynthesis; NADP (oxidized) biosynthetic process; NADP (reduced) biosynthesis; NADP (reduced) biosynthetic process; NADP anabolism; NADP biosynthesis
Parent terms: is a purine nucleotide biosynthetic process; is a NADP+ metabolic process; is a nicotinamide nucleotide biosynthetic process; is a NAD+ metabolic process
Aspect: biological process
Evidence codes: IEA electronic annotation

Genes annotated directly (2):
- CTRG_02249 (NADH/NAD(+) kinase): acts upstream of or within, IEA
- POS5 (NADH kinase): acts upstream of or within, IEA
